Organism: Homo sapiens
Source: miEAA, GO Annotations indirect mature

microRNAs (260):
hsa-miR-548bb-3p, hsa-miR-6775-3p, hsa-miR-6750-5p, hsa-miR-4722-5p, hsa-miR-940, hsa-miR-4524a-5p, hsa-miR-6773-5p, hsa-miR-6780a-5p, hsa-miR-5192, hsa-miR-4768-3p, hsa-miR-204-5p, hsa-miR-5584-5p, hsa-miR-6851-5p, hsa-miR-3652, hsa-miR-4287, hsa-miR-6809-3p, hsa-miR-27a-3p, hsa-miR-151b, hsa-miR-4446-5p, hsa-miR-5581-5p, hsa-miR-1322, hsa-miR-98-5p, hsa-miR-296-5p, hsa-miR-6721-5p, hsa-miR-29b-2-5p,
hsa-miR-6860, hsa-miR-539-5p, hsa-miR-583, hsa-miR-1910-3p, hsa-miR-1291, hsa-miR-4768-5p, hsa-miR-503-5p, hsa-miR-6724-5p, hsa-miR-190a-3p, hsa-miR-7154-3p, hsa-miR-25-3p, hsa-miR-361-5p, hsa-miR-4297, hsa-miR-6736-5p, hsa-miR-5581-3p, hsa-miR-548ac, hsa-miR-192-5p, hsa-miR-5001-5p, hsa-miR-6808-5p, hsa-miR-4492, hsa-miR-335-5p, hsa-miR-4283, hsa-miR-3689d, hsa-miR-148a-5p, hsa-miR-215-5p,
hsa-miR-6077, hsa-miR-3714, hsa-miR-762, hsa-miR-124-3p, hsa-miR-4430, hsa-miR-548ah-3p, hsa-miR-103a-3p, hsa-miR-3182, hsa-miR-122-5p, hsa-miR-3929, hsa-miR-4745-5p, hsa-let-7b-5p, hsa-miR-655-5p, hsa-miR-6890-3p, hsa-miR-657, hsa-miR-6774-5p, hsa-miR-5187-3p, hsa-miR-6797-5p, hsa-miR-454-5p, hsa-miR-298, hsa-miR-4725-5p, hsa-miR-5586-3p, hsa-miR-4699-5p, hsa-miR-4776-3p, hsa-miR-221-3p,
hsa-miR-4687-5p, hsa-miR-4753-3p, hsa-miR-2115-3p, hsa-miR-4762-3p, hsa-miR-7847-3p, hsa-miR-6883-3p, hsa-miR-4649-3p, hsa-miR-6833-3p, hsa-miR-3191-5p, hsa-miR-7159-5p, hsa-miR-539-3p, hsa-miR-185-3p, hsa-miR-26b-5p, hsa-miR-766-5p, hsa-miR-6892-3p, hsa-miR-4421, hsa-miR-548d-3p, hsa-miR-6512-5p, hsa-miR-125b-2-3p, hsa-miR-6134, hsa-miR-8068, hsa-miR-155-5p, hsa-miR-1225-3p, hsa-miR-4648, hsa-miR-485-5p,
hsa-miR-1827, hsa-miR-759, hsa-miR-6807-5p, hsa-miR-6741-5p, hsa-miR-548an, hsa-miR-21-5p, hsa-miR-3922-5p, hsa-miR-877-5p, hsa-miR-548am-3p, hsa-miR-6873-5p, hsa-miR-224-5p, hsa-miR-30a-5p, hsa-miR-339-5p, hsa-miR-3185, hsa-miR-33a-3p, hsa-miR-421, hsa-miR-6776-5p, hsa-miR-7110-3p, hsa-miR-374b-5p, hsa-miR-6787-3p, hsa-miR-548x-3p, hsa-miR-891b, hsa-miR-183-5p, hsa-miR-192-3p, hsa-miR-615-3p,
hsa-miR-4727-5p, hsa-miR-653-5p, hsa-miR-6880-5p, hsa-let-7a-5p, hsa-miR-299-5p, hsa-miR-3649, hsa-miR-1294, hsa-miR-4693-3p, hsa-miR-4443, hsa-miR-4782-3p, hsa-miR-3665, hsa-miR-6511a-5p, hsa-miR-15b-3p, hsa-miR-4770, hsa-miR-1262, hsa-miR-1271-5p, hsa-miR-6086, hsa-miR-7854-3p, hsa-miR-1249-5p, hsa-miR-661, hsa-miR-3187-5p, hsa-miR-4524b-5p, hsa-miR-665, hsa-miR-143-3p, hsa-miR-222-3p,
hsa-miR-4303, hsa-miR-590-5p, hsa-miR-646, hsa-miR-618, hsa-miR-146a-5p, hsa-miR-7160-5p, hsa-miR-6822-5p, hsa-miR-5189-5p, hsa-miR-4755-5p, hsa-miR-548j-3p, hsa-miR-210-5p, hsa-miR-4679, hsa-miR-6894-5p, hsa-miR-5699-3p, hsa-miR-6817-3p, hsa-miR-1-5p, hsa-miR-150-5p, hsa-miR-6872-3p, hsa-miR-5001-3p, hsa-miR-494-3p, hsa-miR-548h-3p, hsa-miR-5197-3p, hsa-miR-518c-5p, hsa-miR-1304-3p, hsa-miR-6893-5p,
hsa-miR-6873-3p, hsa-miR-497-5p, hsa-miR-4478, hsa-miR-375-3p, hsa-miR-765, hsa-miR-6736-3p, hsa-miR-4701-3p, hsa-miR-10b-5p, hsa-miR-130b-5p, hsa-miR-6742-3p, hsa-miR-135b-5p, hsa-miR-410-3p, hsa-miR-4481, hsa-miR-1285-3p, hsa-miR-548aq-3p, hsa-miR-92a-3p, hsa-miR-6791-5p, hsa-miR-432-5p, hsa-miR-4498, hsa-miR-15a-5p, hsa-miR-4708-5p, hsa-miR-766-3p, hsa-miR-6856-5p, hsa-miR-1-3p, hsa-miR-6884-5p,
hsa-miR-2681-5p, hsa-miR-4802-5p, hsa-miR-1233-3p, hsa-miR-195-5p, hsa-miR-6758-5p, hsa-miR-671-5p, hsa-miR-211-5p, hsa-miR-635, hsa-miR-4272, hsa-miR-3662, hsa-miR-9500, hsa-miR-151a-5p, hsa-miR-140-3p, hsa-miR-5189-3p, hsa-miR-6838-5p, hsa-miR-548aj-3p, hsa-miR-182-5p, hsa-miR-485-3p, hsa-miR-6849-3p, hsa-miR-6088, hsa-miR-612, hsa-miR-4685-3p, hsa-miR-409-3p, hsa-miR-151a-3p, hsa-miR-373-3p,
hsa-miR-128-3p, hsa-miR-6738-3p, hsa-miR-6720-5p, hsa-miR-6887-3p, hsa-miR-424-5p, hsa-miR-6832-3p, hsa-miR-16-5p, hsa-miR-92b-3p, hsa-miR-562, hsa-miR-542-3p, hsa-miR-423-5p, hsa-miR-6515-5p, hsa-miR-6832-5p, hsa-miR-320a-3p, hsa-miR-10a-5p, hsa-miR-7-5p, hsa-miR-505-3p, hsa-miR-548ae-3p, hsa-miR-377-5p, hsa-miR-96-5p, hsa-miR-939-3p, hsa-miR-6512-3p, hsa-miR-4677-3p, hsa-miR-451b, hsa-miR-4695-3p,
hsa-miR-31-5p, hsa-miR-4772-3p, hsa-miR-4797-5p, hsa-miR-495-3p, hsa-miR-4292, hsa-miR-4489, hsa-miR-5006-3p, hsa-miR-15b-5p, hsa-miR-132-3p, hsa-miR-548z

microRNA set: endopeptidase inhibitor activity (GO:0004866)
